Gene set: REACTOME_TRANSCRIPTIONAL_REGULATION_OF_MULTICILIOGENESIS
Species: Homo sapiens
Database: MSigDB 2026.2.Hs, Reactome pathways
Description: Transcriptional regulation of multiciliogenesis
Exact source: R-HSA-9945556

Members (32):
AGO1, AGO2, AGO3, AGO4, CCDC78, CCNO, DEUP1, DLL1, E2F4, E2F5, FOXJ1, GMNC, GMNN, GRHL1, GRHL2, GRHL3, MCIDAS, MIR34B, MIR34C, MIR449A, MIR449B, MIR449C, MOV10, MYB, NOTCH1,
RFX2, RFX3, TFDP1, TNRC6A, TNRC6B, TNRC6C, TP73
